Organism: Homo sapiens
Source: Enrichr library COMPARTMENTS Curated 2025
Set type: proteins located in a subcellular compartment
Resource: https://compartments.jensenlab.org/Search

Genes (87):
GOLGA6A, NECAB3, GOLGA8T, SLC30A7, ST3GAL4, SLC30A5, GOLGA8N, FUT2, CLN3, LLGL1, GOLGA6D, RAB27B, ZFYVE1, RAB21, HID1, B3GALT6, GOLGA6C, GOLGA8Q, RAB14, FUT4, GOLGA8M, RAB30, B4GALT7, GCNT1, MARCHF4,
ST3GAL1, B4GALT1, OCRL, LPCAT2, GOLPH3, NSG2, B4GALT3, FUT5, TMEM59, RAB34, AKAP9, VRK1, LYSET, GOLGA8F, SORL1, B4GALT2, ATP2C1, MGAT4A, ST3GAL3, STX16, SGMS1, GOSR1, GOLGA8S, YIPF6, XYLT1,
BCL11B, GOLGA3, MGAT4D, GOLPH3L, NSF, USO1, TMEM87A, GOLGA2, HLA-A, GOLGA8J, GOLGA8B, TMEM115, YIPF2, GOLGA8R, GOLGA6B, ASAP2, FUT7, YIPF1, GOLGA8A, MARCHF9, TRAPPC4, GOLGA8K, PLK3, GALNT1, GALNT2,
GOLGB1, GPHRA, GOLGA8O, ARAP1, TMBIM4, MAN2A1, GCC1, MGAT4B, COG2, GOLGA7, GOLT1A, GOLGA8H

Gene set: GOLGI STACK
